Organism: Saccharomyces cerevisiae S288C
Source: Saccharomyces Genome Database phenotype annotations

Genes whose perturbation gives this phenotype (1):
- ARO4 (3-deoxy-7-phosphoheptulonate synthase ARO4): null, classical genetics, SD with L-met, L-his, ura, and L-leu, dose-dependent toxicity in the null mutant relative to wt in the presence of increasing concentratio PMID:41631352

Phenotype: viability: decreased (phenylalanine)
Parent terms: is a viability: decreased
